Gene set: galactose catabolic process
Species: Homo sapiens
Database: Harmonizome dataset GO Biological Process Annotations 2015
Description: The chemical reactions and pathways resulting in the breakdown of galactose, the aldohexose galacto-hexose. (Gene Ontology, GO_0019388)
Link: http://amigo.geneontology.org/amigo/term/GO:0019388
Set type: biological process

Genes (8):
- GALK1 (galactokinase 1)
- PGM1 (phosphoglucomutase 1)
- GALT (galactose-1-phosphate uridylyltransferase)
- PGM2L1 (phosphoglucomutase 2 like 1)
- PGM5 (phosphoglucomutase 5)
- GALE (UDP-galactose-4-epimerase)
- PGM2 (phosphoglucomutase 2)
- GLB1 (galactosidase beta 1)
